Organism: Mus musculus
Source: miEAA, miRWalk GO mature

microRNAs (3):
mmu-miR-15a-5p mmu-miR-223-3p mmu-miR-362-5p

microRNA set: GO0061136 regulation of proteasomal protein catabolic process
